Organism: Homo sapiens
Source: ChEA3 tissue library, muscle
Content: genes co-expressed with the factor in samples of this tissue

Co-expressed genes (300):
ERCC6L2, ZNF81, RANBP2, ARFGEF1, GDAP2, ZNF451, ATR, LTN1, DMXL1, MLH3, ZNF805, VCPIP1, POLK, TRIP11, CEP295, LIN7C, CRNKL1, ZBED6, ZNF644, ZZZ3, CEP192, FANCM, AHCTF1, ZFP30, FOXN2,
NBEAL1, AL109923.1, MGA, ZNF510, ALMS1, APLF, PIKFYVE, ZNF148, BIRC6, ZNF227, CHD9, APC, CPLANE1, TGS1, VPS13C, NPAT, CAMSAP2, BLTP3B, SENP5, PHF3, FNIP1, RP11-176H8.1, PPP6R3, PRMT9, BRWD1,
ZNF417, BDP1, USP34, CCDC66, RAB3GAP2, AASDH, INVS, PCF11, PIK3R4, MAP4K3, ZNF221, RAPGEF6, ZNF460, ZNF189, ZNF790, SMU1, SCAF8, NEK1, ATM, NAA15, CCNT1, ZNF782, CLOCK, MKLN1, ZNF800,
CENPC, PTAR1, DCUN1D1, SWT1, UTP20, SBNO1, ZNF638, TAS2R31, SETX, ERBIN, DST, RLIM, TBC1D31, ZFX, WAPL, MAP3K2, ODR4, TRPM7, RTTN, POMK, ZNF573, ZRANB3, XRN1, MYO9A, SENP6,
INTS2, ANKRD36, ZNF121, ZBTB11, AFG2A, ANKRD36C, KDM5A, OTULIN, ATAD2B, RNF169, PGGT1B, TRAPPC8, RALGAPA1P1, ARHGAP5, RBM15, RP11-449H3.3, CEP57L1, TUT7, UBR5, PIK3CA, ZNF407, ANKRD26, DENND4C, CEP97, NBAS,
ITPR2, RBAK, SCLT1, NEMF, TOR1AIP2, MED23, RLF, ANKRD13C, RELCH, UBE2CP1, RGPD8, CWF19L2, MED13, AQR, TBL1XR1, UBR1, PHIP, SKIC3, LRP6, MSH3, CCDC186, UTP15, ANKRD17, ZNF772, ST7L,
PURA, ZKSCAN5, THADA, RO60, RICTOR, ZBTB35, ANKAR, CDK13, SNX13, PIK3C3, FBXL4, ESCO1, MTREX, ZNF543, RUFY3, ATF2, ARID4B, USP32, WRN, CEP350, DNAJC13, FSBP, WASHC4, USP37, DHX29,
TAS2R30, SRBD1, GAPVD1, TRIP12, SPG11, SPAG9, ZSCAN20, RRP8, NBN, ZNF606, AHI1, STAG1, ZNF721, CREBRF, RPS6KC1, DOP1A, CACUL1, PHC3, CRYBG3, ELK4, ZNF624, MAN1A2, RB1CC1, CHM, ZNF283,
WDR70, MIGA1, LMBRD2, ZNF808, ZMYM4, TENT2, GALK2, SRFBP1, ORC2, ANGEL2, AKAP9, RP11-454F8.2, CEP162, NUFIP2, RUFY2, ZNF17, HCFC2, SPICE1, VIRMA, ZNF292, CDKAL1, ARHGEF12, TLK2, GTF2H2C, RP11-578F21.1,
CEP85L, FBXO38, KLHL11, LNPEP, NOC3L, NAA35, NRIP1, TASOR2, SCAF11, RSBN1L, ZDHHC17, USP45, RELL1, WDR36, ZBTB41, PLEKHA3, G3BP1, ZNF277, AGGF1, MORC3, HOOK3, CEP128, AC092881.1, ATG2B, ZBTB37,
PIBF1, TPR, ZNF615, ZNF234, TTC21B, CAPN7, KRIT1, SLC30A6, GPATCH2L, ZSCAN29, RBM41, ZNF799, CDC42BPA, TMEM33, WDFY3, ITCH, DDX6, VPS54, YTHDC2, RALGAPA1, BRAF, RBMS3, LONP2, ATRX, LNPK,
ICE1, BLTP1, PAPOLG, BNIP2, PDZD8, CCDC18, PEX13, COG3, PCNX4, R3HCC1L, ANKRD36B, CCDC7, SDCCAG8, SLC35F5, BAG4, MAP3K4, CPSF2, KANSL1L, HEATR5B, AC083875.2, NR3C1, HELZ, ZNF112, UBA6, PMS2

Transcription factor: ZNF484 (zinc finger protein 484)
